Organism: Mus musculus
Source: Alliance of Genome Resources curated wild-type expression
Aspect: anatomical structure

Genes expressed here (2):
- Pou5f1 (POU domain, class 5, transcription factor 1): (TS13, immunohistochemistry) PMID:18213575
- Ntn1 (netrin 1): (TS21, immunohistochemistry) PMID:23161783

Further genes annotated to more specific terms (147):
Ahnak, Id2, Tjp1, Nav2, Rhox4b, Nkx2-3, Fgfr2, Ccnd2, Foxa1, Dppa3, Fut4, Pomt1, Igf2, Zmiz2, Zeb1, Twsg1, Nepn, Cpm, Esrp1, Cpn1, Prrx2, Kit, Plet1, Sox11, Tmem184a,
Tmprss2, Hnf4a, Cdx4, Sox9, Foxq1, Cyp26a1, Bmp4, Klf5, Sall1, Htr2a, Tle3, Nck2, Rarb, Nkx6-2, Foxd4, Pbxip1, Ankrd17, Pitx1, Flrt3, T, Krt19, Ripk4, Prdm1, Pyy, Tcf7l2,
Akr1c19, Foxp4, Rdh5, Ptpn12, Hkdc1, Alb, Ccnd1, Lemd3, Hoxb1, Msx1, Prox1, Gsc2, Neurog3, Vegfa, Cdx1, Fgf8, Pdx1, Sox4, Ovol2, Gtf2ird1, Chi3l1, Sox17, Foxe1, Dkk1, Hoxb6,
Ccnd3, Fgfr1, Hipk2, Pax8, Dusp9, Ism1, Vangl2, Onecut1, Akr1a1, Sox2, Cldn4, Ptprn2, Pitx2, Fgfr3, Nkx2-1, Fn1, Shh, Trh, Apela, Nkx2-5, Fam184b, Fgfr4, Ifitm3, Epha2, C2cd4b,
Hhex, Foxa2, Pls1, Rhou, Fhl2, Isl1, Zbtb16, Shisa2, Itga3, Gsc, Ddo, Tgfb2, Sox3, Msx2, Hesx1, Nptx2, Tbx1, Pcbd1, Gata4, Lbh, Bmp7, Chst15, Mnx1, Zmiz1, Plpp3,
Efna1, Crabp2, Myorg, Pls3, Sfrp5, Hs6st1, Onecut2, Irf6, Otx2, Nkx2-6, Fgf4, Mcc, Cdx2, Afp, Pax1, Runx1, Cdh1, Snrk, Cxcr4, Hspa5, Lcp1, Hoxa1

Structure: alimentary system endoderm
Identifier: EMAPA:35991
Parent terms: is a embryo endoderm; part of alimentary system
Child terms with annotated genes: buccopharyngeal membrane endoderm (2); gut endoderm (148)
